Gene set: PMC4636226-pone.0141171.s004.xls-Genes UP mRNA-Unnamed 17
Species: Homo sapiens
Database: Enrichr library Rummagene signatures
Study: PMC4636226
Set type: gene sets mined from supplementary tables of open-access papers
Resource: https://rummagene.com/

Labelled up (315):
AARS1, ABCF2, ABCF2-H2BK1, ABI3, ACADM, ACP5, ACTR3, ADA, AHCYL1, AHSA1, AIFM1, AK2, ALDH18A1, ANTKMT, APOBEC3B, APOBEC3D, APOBEC3F, APOBEC3G, APOBEC3H, APOL1, APOL2, ARL6IP5, ARMC6, ARPC5, ATP6V1D,
BANF1, BATF, BID, BST2, CAPG, CASP1, CASP6, CBR1, CBX1, CCT5, CD38, CD68, CD79B, CDK2AP2, CDK4, CDK5RAP3, CDKN1C, CFAP298, CFD, CFP, CHMP5, CHST2, CISH, CITED4, CLIC3,
CMPK2, CNDP2, COA3, COA4, COPB2, CREB3, CSF1R, CST3, CTSC, CTSG, CTSS, CTSZ, CUX1, CX3CR1, CXXC5, CYB5A, DACT1, DCTPP1, DDX60, DEFA5, DENND2D, DEXI, DMAC1, DNPH1, DPP3,
DPY30, DTX3L, DUSP1, DYNLL1, EAF2, ECH1, ELANE, ENO1, EPSTI1, EXOSC5, FAM13A, FARSA, FBXL8, FBXO6, FCER1G, FCGR3A, FCGR3B, FCN1, FCN2, FGL2, FGR, FKBP3, FKBP5, FOS, GALM,
GATD3, GBP1, GBP2, GBP3, GGCT, GIMAP1, GIMAP4, GLRX, GNPDA1, GNS, GOT2, GPR171, GSTO1, GZMB, GZMH, H2BC13, HBE1, HCK, HDHD2, HERC6, HIKESHI, HLA-DRB1, HLA-DRB3, HLA-DRB4, HLA-DRB5,
HMOX1, HSD17B4, HSPB1, IARS1, IFI27, IFI27L1, IFI27L2, IFI30, IFI35, IFI44, IFI44L, IFIT1, IFIT1B, IFIT3, IFITM2, IFITM3, IFNGR2, IGLL1, IGLL5, IL2RA, ILK, ING4, IRF7, ISG15, ISG20,
JPT1, KIAA0930, KLF6, LAMP3, LAMTOR2, LAP3, LGALS3BP, LGALS9, LGALS9B, LGALS9C, LPAR6, LPCAT1, LPXN, LSM10, LY6E, LYN, LYZ, M6PR, MAPKAPK3, MARK2, MCM3, MCM4, MFSD1, MPO, MRPL14,
MRPL24, MRPL51, MRPS31, MS4A7, MSRB1, MT1X, MT2A, MX1, MX2, MYB, MYCBP, MYL12A, MYL12B, NAA38, NADK, NASP, NCKAP1L, NDUFA8, NDUFB3, NDUFB6, NEK7, NIT2, NMI, NOP10, NPDC1,
NUDT2, NUDT22, OAS1, OAS2, OAS3, P2RX5, PAICS, PARP1, PARP12, PARP9, PGGHG, PHB1, PIK3AP1, PIM1, PLEK, PLSCR1, PMVK, PPID, PRDM1, PRDX3, PRDX4, PRF1, PRPS2, PRTN3, PSMA5,
PSMB10, PSME2, PTGER2, PYCARD, RAB10, RAC2, RALB, REC8, RGS19, RHOB, RIGI, RINL, RNASEH2B, RPS4X, RPS6KA1, RRAS, RRM2, RSAD2, S100A11, S100A8, S100A9, SAMD9L, SAMHD1, SDHAF3, SELENOH,
SEM1, SERPINA1, SH2D3C, SIT1, SKA2, SLAMF6, SLC25A11, SLC25A20, SLC39A1, SLC40A1, SLC50A1, SMIM30, SNAPIN, SOCS2, SP110, SP140, SP140L, SPATS2L, SPCS2, SPI1, SPON2, STAT1, STAT2, STIP1, STRADB,
SUCLG1, TAF12, TALDO1, TCEA3, TCIRG1, TCL1A, TESC, THOC6, TIMMDC1, TMEM126B, TMEM250, TMEM35B, TNFSF10, TRADD, TRIM14, TRIM69, TRMT2A, TSPAN31, TSPAN32, TWF2, TXNDC17, TYMP, TYROBP, UBE2L6, UGCG,
ULK3, UNC45A, UNC93B1, UQCC2, USP18, USP41P, VAMP8, VASP, WARS1, WASHC3, WDR77, WRNIP1, XAF1, YIF1A, ZBP1
